Parkinson's disease 15
Danio rerio, Alliance of Genome Resources disease annotations

An early-onset Parkinson's disease that has material basis in mutation in the FBXO7 gene on chromosome 22q12.3.

Identifier: DOID:0060372
Synonyms: autosomal recessive early-onset Parkinson's disease 15; autosomal recessive early-onset Parkinson disease 15; pallido-pyramidal disease; pallido-pyramidal syndrome; pallidopyramidal syndrome; PARK15
Parent terms: is a autosomal recessive disease; is a early-onset Parkinson's disease; is a syndrome; is a blepharospasm
Evidence codes: IEA electronic annotation

Associated genes (1):
- fbxo7 (F-box protein 7): implicated via orthology, IEA based on FBXO7 (Hsa)
